Organism: Homo sapiens
Source: Enrichr library lncHUB lncRNA Co-Expression
Set type: genes whose expression correlates most with the named gene across public RNA-seq samples
Resource: https://amp.pharm.mssm.edu/lnchub/

Genes (100):
PCDHGB5 PCDHGA8 KLHL32 PCDHGA11 ATP1B2 SV2A VXN BEND6 KIF1A ADGRB2 PCDHGA5 CERS1 GPM6B PCDHGB4 MAP1A RAB41 SERP2 DNAJC6 NALCN GDF1 PCDHGA12 PAQR6 GPRC5B HEPN1 FEZ1
CADM2 RTN1 ELAVL3 ASTN1 CYP46A1 TPPP PNMA8C PCDHGA7 AMER2 PCDHGA3 FAM171B PCDHGA9 SYT11 CACNG7 DLG4 NAP1L3 NOVA2 PCDHGB7 SLC1A2 MAGI2 STMN4 PCDH9 DPP6 SNN ELMOD1
MLC1 NRCAM ADGRB3 OTUD7A PDZD4 ATP6V1G2 TMOD2 MAPK8IP1 TSPAN7 PCDHGB2 BRSK1 CTNND2 CLIP3 RUFY3 TMEM59L DTNA SCAMP5 JAKMIP2 GDI1 PNMA2 DPYSL2 PCDHGA4 PPP2R2B DNAJC18 PCDHGC5
SLC1A3 NIM1K RAB6B CLASP2 FMN2 MTURN KCNJ10 NCAM1 PCDHGB1 LRRC4B PCDHGA2 PCDHGB3 GPM6A B3GAT1 GNAO1 HEPACAM NYAP1 PCDHGB6 FAM131B PCDHGA6 NRXN1 RTN3 APBB1 CADM4 ATP1A2

Set: PCDH9-AS1
